Organism: Homo sapiens
Source: DisGeNET, all sources
Class: Disease or Syndrome

Score 0.3 or more (1):
- IRX5 (iroquois homeobox 5)

Score 0.1 to 0.3 (16):
COL17A1, DKC1, HLA-DRB1, IGSF3, KRT3, KRT12, LRP1, PLG, SDHD, TINF2, ANKRD11, NOP10, NHP2, OVOL2, SEMA4A, NLRP3

Score below 0.1, mostly text-mined (9):
- ADRB2 (adrenoceptor beta 2)
- ARSD (arylsulfatase D)
- DCR (Down syndrome chromosome region)
- RIEG2 (Rieger syndrome 2)
- MOXD1 (monooxygenase DBH like 1)
- DCPS (decapping enzyme, scavenger)
- SLURP1 (secreted LY6/PLAUR domain containing 1)
- TRPM8 (transient receptor potential cation channel subfamily M member 8)
- OCLN (occludin)

Disease: Excessive tearing
UMLS: C0152227
